Gene list: Congenital porphyria
Species: Homo sapiens
Database: Enrichr library Rare Diseases AutoRIF ARCHS4 Predictions
Set type: genes associated with a disease
Resource: https://amp.pharm.mssm.edu/geneshot/

Genes (200):
AKR1C4 SERPIND1 STXBP2 APOC4-APOC2 APOC3 HPD SERPINC1 GRN TF CLUH CFH C9 SAA4 ENTPD5 ADH1A LASP1 SQSTM1 PCYT2 NAGLU TMED9 FGL1 ABCG8 CPB2 CREG1 BLVRB
TAGLN2 PON1 MINK1 MGAT1 F13B RAB3IL1 SEPHS2 PROC RUSF1 GJB1 TLN1 GRINA KNG1 OTC PCK2 GLYCTK P4HB APOC1 VTN UPF1 ASGR2 SEC16B SLC2A2 C2 EIF2AK1
AOX1 ASL F9 CTDSP1 TMEM63B PKLR BAG6 NUCB1 KHNYN CYP2E1 EPHX1 CYP2C9 RP5-966M1.6 SLC27A2 PPP6R1 UGT2B4 AMBP H6PD SLC38A10 SERPINF2 GNB2 APOH SLC66A2 RRBP1 CLCN7
CFHR5 TRIM10 ITIH3 HPN MIMS2 AGXT MTND4P20 NR1I2 SLCO1B1 HGD CAPN1 ISY1-RAB43 SLC39A7 INHBC C4BPA MPP1 PLG TDO2 ACADVL ZDHHC5 KEL ADH6 KIAA2013 C1RL ANK1
RXRA SURF4 RAB5C FGB ARG1 DPP7 ACAA1 SRPRA RNH1 CYP2D6 C4A ALAD OGFR BCL2L1 MGAT4B MOGS SLC22A1 ILRUN PIM1 GAK ORM1 PAH DPYS SZRD1 LRP10
FGG C6 ANG DNM2 HPX PC SERPINA4 CFHR2 HAO1 SLC22A7 ORM2 HPS1 STEAP3 MST1 FURIN TNFRSF1A AFM ALDH4A1 CLPTM1 RER1 LAMP1 SLC38A3 CFB FLII F11
TMBIM1 APOA5 F2 CAPNS1 FTCD ANXA11 ALB ACSM5 SLC4A2 ESRRA MBL2 C8B UGT2B7 SERPINA1 POR PACSIN2 TFR2 GANAB CERS2 WDTC1 OSGIN1 TMEM214 ABHD14B CYP2C8 HPR
ABCD1 WDR81 APH1A SDF4 MAT1A F7 FGA SEC61A1 STOM UGT2B10 IKBKG ADIPOR2 BSG PRODH2 BAAT HSD17B6 ITIH1 C8A ANGPTL3 GAA EHBP1L1 UGT1A4 RAB1B CTSA ITIH4
